Organism: Mus musculus
Source: Gene Ontology annotations
Aspect: molecular function
Evidence codes: IMP mutant phenotype

Genes annotated directly (1):
- Acp3 (acid phosphatase 3): enables, IMP PMID:18940592

GO term: thiamine phosphate phosphatase activity
Catalysis of the reaction: thiamine phosphate + H2O = thiamine + phosphate.
Identifier: GO:0042131
Synonyms: thiamin monophosphate phosphatase; thiamin phosphate phosphatase activity; ThMPase
Parent terms: is a phosphatase activity
